Organism: Caenorhabditis elegans
Source: Alliance of Genome Resources disease annotations
Evidence codes: IEA electronic annotation

Associated genes (1):
- pigw-1 (Phosphatidylinositol-glycan biosynthesis class W protein): implicated via orthology, IEA based on PIGW (Hsa)

Disease: hyperphosphatasia with impaired intellectual development syndrome 5
A hyperphosphatasia with impaired intellectual development syndrome that has material basis in homozygous or compound heterozygous mutation in the PIGW gene on chromosome 17q12.
Identifier: DOID:0070432
Synonyms: glycosylphosphatidylinositol biosynthesis defect 11; GPIBD11; HPMRS5; HYPERPHOSPHATASIA WITH INTELLECTUAL DISABILITY SYNDROME 5; Hyperphosphatasia with Mental Retardation Syndrome 5; PIGW-RELATED CONDITION
Parent terms: is a hyperphosphatasia with impaired intellectual development syndrome; is a Glycosylphosphatidylinositol Deficiency
